# ZXDB (zinc finger X-linked duplicated B)

Organism: Homo sapiens
Source: ChEA3, Enrichr query co-occurrence library
Content: the 300 genes that most often appear with the factor in gene lists submitted for enrichment analysis

Co-occurring genes (299):
NCOA3, EGR1, ZXDA, BHLHE40, TSC22D3, KLF9, PDPK1, LCOR, SERPINB8, CHD6, HECA, RHOB, LRIG1, PTP4A3, CREBRF, KLF6, HOOK2, SKIL, FZD9, GADD45B, NR1D2, FOS, FEM1C, HOOK1, PXDN,
DUSP12, CTDSP2, CPEB4, KLHL24, YPEL2, RORA, SLC7A11, JUN, ZBTB10, LIFR, DDR2, PHLDA1, CPEB2, TNFAIP3, IRS2, THBS1, TXNIP, SOX4, ATRX, ABCA1, AURKB, BCL6, CCN2, DUSP5, KLF12,
HHAT, BTG1, KLF4, IRF2BP2, SGK1, IL6ST, CELSR1, JMY, MYC, CITED2, NR3C1, MLF2, KLF10, EFNA2, SRCAP, FBXO32, BTG2, FOSL2, MXD1, FOXO3, FOXO1, ZC3H12C, ATF3, DPYSL2, ZBTB20,
SATB1, DDIT4, JAG1, GNPDA1, SMIM29, PRNP, TINAGL1, DMTF1, ZFHX3, JUNB, BACH2, GDF15, CCND2, POLR1G, KDM7A, HIVEP2, BBX, CDKN1A, ZBTB38, LONP1, ZFP36, RETREG1, KLHL15, SIRT1, ARID5B,
ITM2C, GADD45A, RPS6KA3, UTRN, ATXN1, NRIP1, TRAF3, STC2, LRATD2, PRKCE, NEDD4L, CYLD, ZFX, SLC38A2, PCMTD1, XIAP, UBQLN2, ID2, COLEC11, TGFBR3, RICTOR, ALCAM, SMAD7, SERPINE1, IDS,
BCOR, ATOSA, BMPR2, CDK6, TENT5A, AFF4, PLPPR3, AHNAK, TSC22D2, NFKBIZ, SGK3, NRP1, MBNL2, CEBPD, IRS1, FLNB, NFIL3, SPRY2, SOCS3, NAV2, ST6GAL1, ETS2, CYP1B1, ZFP36L2, ZMAT3,
ID3, ETS1, ZFP36L1, NR4A2, MAML2, HBEGF, MAP1B, NR4A1, HMOX1, MAF, DUSP6, HEG1, TENT5C, PDE4B, NFAT5, DUSP4, ATP7A, ARRDC3, ZBTB41, ID1, CHIC1, RND3, SLC2A3, ZBTB33, TMEM47,
CCN1, OGT, OSER1, ARHGAP5, PIK3R1, KCTD12, BRIP1, FOXN2, MRTFA, ITPR2, TPBG, SLC9A7, XK, ITGB8, PLK2, PCMTD2, PPP1R15A, OTUD1, CCNG2, SLC38A1, JMJD1C, DYRK2, KLF5, RALGPS2, CADPS2,
MTUS1, LONRF1, SP4, DLEC1, PCDHB16, PIGU, MBNL1, VSIG2, NFIB, IGF1R, MYLIP, HIPK3, MELTF, GEM, SLC7A2, PITRM1, ANKRD12, ARL5B, KLF3, CNOT6L, DMD, NPPC, CAMK2N1, CSRNP1, NDRG1,
YPEL5, FAM117B, FN1, ERRFI1, TGFBR2, STAG2, GPC4, OSBPL8, PDCD4, TGM2, PRKCSH, CASK, UST, EDN1, CBLB, CXCL10, MYO5A, FNIP1, TAOK1, CXCR4, PTP4A1, UHMK1, SMG1, MID2, SOCS2,
ZEB1, VLDLR, PTGS2, IER5, RNF103, AMOT, NF1, TOB1, NFKBIA, KIF21A, VEGFA, KDM3A, CAV1, TAB3, TSC22D1, LPP, TFRC, PMEPA1, DYNLT3, MED13, ARL4C, CISD2, PNRC1, ETNK1, BHLHE41,
PRDM1, EIF1, ARHGAP12, DUSP10, SEMA3C, GABARAPL1, WEE1, BEX2, ZSWIM6, MAFB, TRIM2, ITPR1, PDK4, GAB2, DACH1, PBX1, CEBPB, TIPARP, ZNF292, AFF1, HSPB1, CCND1, EFNB1, ACSL4
